Butyl-indol-1-yl-pyridin-4-yl-amine
Homo sapiens, Probes & Drugs

Targets (10):
- CHRM2 (cholinergic receptor muscarinic 2): biochemical pActivity 5.61
- CHRM5 (cholinergic receptor muscarinic 5): biochemical pActivity 5.61
- CHRM3 (cholinergic receptor muscarinic 3): biochemical pActivity 5.61
- ADRA2A (adrenoceptor alpha 2A): biochemical pActivity 6.2
- SLC6A2 (solute carrier family 6 member 2): biochemical pActivity 6.37
- ACHE (acetylcholinesterase (Yt blood group)): biochemical pActivity 4.21
- ADRA2C (adrenoceptor alpha 2C): biochemical pActivity 6.2
- CHRM4 (cholinergic receptor muscarinic 4): biochemical pActivity 5.61
- ADRA2B (adrenoceptor alpha 2B): biochemical pActivity 6.2
- CHRM1 (cholinergic receptor muscarinic 1): biochemical pActivity 5.61
